Gene list: PMC3076503__F5
Species: Homo sapiens
Database: Harmonizome dataset PFOCR Pathway Figure Associations 2024
Description: Bioenergenesis neurotransmitter pathways with differentially expressed genes between frontal cortex and hypothalamus (Pathway Figure Optical Character Recognition, )
Study: PMC3076503
Link: https://pfocr.wikipathways.org/figures/PMC3076503__F5.html
Set type: pathway
Association: protein-pathway associations extracted from figures in published literature
Measurement: association by literature curation

Genes (33):
ABAT, ACAA2, ADH1C, ADH6, AGXT, ALDH2, ATPAF2, COX15, COX17, CS, DDC, DLAT, ECHS1, EHHADH, GAD1, GLS2, GPT, GRB2, GSTZ1, HK2, MAP2K2, NDUFA1, NDUFA10, NDUFB10, NDUFS1,
NDUFS2, NDUFV1, PIK3CB, PIK3R3, PPA2, PPARD, SLC25A18, UQCRFS1
